microRNA family: miR-539-3p (seed UCAUACA)
Species: Homo sapiens
Database: TargetScanHuman 8.0
Description: Members: hsa-miR-485-3p GUCAUACACGGCUCUCCUCUCU; hsa-miR-539-3p AUCAUACAAGGACAAUUUCUUU
Method: default predictions from seed matches in 3' UTRs; a lower score predicts stronger repression

Cumulative weighted context++ score -0.4 or lower (36):
- CTBP1 (C-terminal binding protein 1)
- FAM133B (family with sequence similarity 133 member B)
- KLF6 (KLF transcription factor 6)
- FLJ20306
- RCN2 (reticulocalbin 2)
- SEPTIN2 (septin 2)
- UBE2Q1 (ubiquitin conjugating enzyme E2 Q1)
- VAPB (VAMP associated protein B and C)
- YAF2 (YY1 associated factor 2)
- ELAVL2 (ELAV like RNA binding protein 2)
- TTC39A (tetratricopeptide repeat domain 39A)
- TMEM184B (transmembrane protein 184B)
- CHTOP (chromatin target of PRMT1)
- CCDC68 (coiled-coil domain containing 68)
- FBXO45 (F-box protein 45)
- NUS1 (NUS1 dehydrodolichyl diphosphate synthase subunit)
- HS3ST3B1 (heparan sulfate-glucosamine 3-sulfotransferase 3B1)
- CD46 (CD46 molecule)
- WIF1 (Wnt inhibitory factor 1)
- FAM76A (family with sequence similarity 76 member A)
- GJA9 (gap junction protein alpha 9)
- PEX5 (peroxisomal biogenesis factor 5)
- ASCL4 (achaete-scute family bHLH transcription factor 4)
- HCN1 (hyperpolarization activated cyclic nucleotide gated potassium channel 1)
- CALHM5 (calcium homeostasis modulator family member 5)
- PAG1 (phosphoprotein membrane anchor with glycosphingolipid microdomains 1)
- ZNF197 (zinc finger protein 197)
- SRSF2 (serine and arginine rich splicing factor 2)
- CHRNA7 (cholinergic receptor nicotinic alpha 7 subunit)
- ST6GAL2 (ST6 beta-galactoside alpha-2,6-sialyltransferase 2)
- SMPX (small muscle protein X-linked)
- NRF1 (nuclear respiratory factor 1)
- OSTC (oligosaccharyltransferase complex non-catalytic subunit)
- CREBRF (CREB3 regulatory factor)
- KATNBL1 (katanin regulatory subunit B1 like 1)
- PM20D2 (peptidase M20 domain containing 2)

Score from -0.4 to -0.2 (138):
ABCG2, ADGRG2, AK3, ANKS1B, ARHGAP17, ARHGAP20, ARHGAP29, AUTS2, BCOR, CDC37L1, CEP170, CHRDL1, CHSY1, CKAP5, CPNE4, CUL3, DAGLA, DNAJA1, DNM1L, EMC7, ENY2, EPN2, ERI2, EVX2, FAM222B,
FUNDC2, GIGYF2, GPC1, GRID1, HACE1, HIKESHI, HNRNPA3, ITM2B, JAG1, KBTBD8, KLHL32, KMT5A, LHX1, LRRC2, MAFB, MAP2K1, MAT2B, MCU, ME2, MEIS1, MEMO1, MFN1, MID2, MTF2, MYCBP,
MYCT1, NANOS1, NFYB, NRXN1, NSMCE4A, NWD2, NXPH1, OTUD4, PACS2, PAQR8, PCDHA1, PCDHA10, PCDHA11, PCDHA12, PCDHA13, PCDHA2, PCDHA3, PCDHA4, PCDHA5, PCDHA6, PCDHA7, PCDHA8, PCDHA9, PCDHAC1, PCDHAC2,
PCGF3, PCNP, PDE10A, PI4K2A, PKIA, PLEKHA3, PNRC2, POM121C, PPARGC1A, PPM1A, PREX2, PROX1, PUM2, PURB, RABEP1, RAP1B, RBMS1, RGS14, RHOA, RHOQ, RIPPLY3, RNF38, RPL22, RUNX1T1, RYBP,
SEC23IP, SENP1, SEPTIN11, SETD7, SMAD4, SMIM14, SNAI2, SOX7, SPRYD3, STMN2, STX2, STYX, TBX15, TCF7L2, TENM2, TENT2, THBS1, TMEM248, TNFSF15, TOP1, TRIM10, TRIM2, TRIM24, TRIM8, TSHZ3,
UBE2E3, USP27X, VCAN, WDR33, WDR7, WLS, WNT11, XPO7, YPEL4, ZFAND5, ZIC2, ZMAT1, ZMYM4

Score weaker than -0.2, or not scored (272):
ABTB2, AC074091.13, ACVR1C, ADAM17, ADCYAP1, AFDN, AFF4, AGO2, AIFM1, ALG10B, ALG14, ANK3, AP3D1, APBB2, AQP9, ARID1A, ATAD5, ATP1B1, ATXN3, AZIN1, BACH2, BBX, BEND3, BMI1, BOD1L1,
C3orf70, CACNA1B, CADM4, CALCRL, CAMSAP1, CASK, CCDC85A, CCER1, CCNO, CCNT2, CDK16, CDYL, CDYL2, CGGBP1, CHD7, CHKA, CHRFAM7A, CLIP3, CLSTN2, CNKSR3, CNOT6L, CNTNAP5, COMMD3-BMI1, COX7C, CPEB3,
CPLX2, DCAF10, DCUN1D5, DDHD1, DDX3X, DLC1, DNAJC3, DPM1, DYRK1A, DYRK2, EIF3B, EIF4E3, EPB41L1, ERC2, ETV1, EVI5, EXOC8, FAM13A, FAM168A, FAR2, FBN2, FGF12, FGF2, FIGN, FLT1,
FMR1, FOSL2, FOXK1, FOXN3, FOXP2, FTO, FXR2, FZD2, GABRA4, GARRE1, GAS7, GATAD2B, GGCX, GHITM, GINS2, GNAI1, GNB1, GOLIM4, GPC6, GPR180, GPRIN3, GRAMD1B, GRIK3, GSK3B, HCFC2,
HDAC4, HMBOX1, HNRNPH1, HOOK3, HOXB2, HOXD11, HPSE2, HS3ST4, HS6ST3, HUNK, IGF2BP1, IL6ST, ILRUN, IQGAP1, KANSL1L, KAT7, KCNJ5-AS1, KDM5A, KIF21A, KIF21B, KLHL15, KMT2C, KPNA2, LANCL3, LIMD1,
LNPEP, LPGAT1, LSAMP, MAGI2, MAGT1, MALSU1, MAML2, MAML3, MAPKAPK2, MAPKBP1, MED13, MEGF9, MEIS2, METTL8, MIDN, MMGT1, MOCS1, MORC3, MXI1, MYO1E, MYOCD, MZT1, NCAPD3, NECTIN3, NFIA,
NLK, NLN, NOL6, NOTCH2, NR1D2, NR3C1, NR4A2, NSD2, NTM, ORMDL1, PAFAH1B2, PANK3, PCSK5, PDCD6IP, PDE4D, PDIA6, PDZD2, PEX5L, PHC3, PHF1, PIAS1, PIK3R3, PISD, PLCXD3, PNN,
POPDC1, POU3F3, PPP1R12A, PPP3R1, PRKCA, PRPF40A, PRPH2, PTPRD, PTPRF, RAB4A, RAD51D, RALGAPB, RBM26, RC3H1, REPS2, RETREG3, RNF135, RNF145, RNF19B, RNF220, RNF44, RORA, RSF1, RUNX2, RYR2,
SALL4, SECISBP2L, SEMA7A, SENP7, SERTAD4, SGIP1, SHH, SIK3, SIPA1L1, SLC16A1, SLC25A16, SLC49A4, SLC5A3, SLC6A5, SLC7A14, SLITRK4, SMG1, SNPH, SNTG1, SOAT1, SOCS4, SOX11, SOX6, SOX9, SP1,
SP3, SPCS2, SPRED2, SRCAP, SRSF10, STIM2, STK35, STK4, SUPT3H, SYNE2, TANC2, TCF7, TENM1, TFDP2, THRA, TIMM9, TLE2, TMEM106B, TMEM108, TMEM178B, TNFAIP3, TNPO1, TOX3, TPP2, TRIB2,
TSC22D2, TSHZ2, TSLIG3B, TXLNG, TXNDC5, UBE2W, UBR3, UBXN7, UGT8, ULK2, USP49, VAPA, VEZF1, VLDLR, VPS45, WIPF2, ZBTB21, ZBTB43, ZBTB7C, ZER1, ZNF281, ZNF770
